Compound: PIRFENIDONE
Species: Homo sapiens
Database: Probes & Drugs

Targets (8):
- HSD17B10 (hydroxysteroid 17-beta dehydrogenase 10): biochemical pActivity 4.5
- CYP1A2 (cytochrome P450 family 1 subfamily A member 2): biochemical pActivity 4.5
- SMAD3 (SMAD family member 3): cellular pActivity 5.84
- HPGD (15-hydroxyprostaglandin dehydrogenase): biochemical pActivity 4.55
- TGFB1 (transforming growth factor beta 1): cellular pActivity 5.84
- KDM4E (lysine demethylase 4E): biochemical pActivity 4.55
- BLM (BLM RecQ like helicase): biochemical pActivity 7.15
- ALDH1A1 (aldehyde dehydrogenase 1 family member A1): biochemical pActivity 4.45
